# rhombomere 1

Organism: Mus musculus
Source: Enrichr library Allen Brain Atlas
Set type: genes expressed above or below the brain average in a brain structure
Resource: http://www.brain-map.org/

Up-regulated or higher (301):
Tex261, Nfe2, Pcsk6, Cxcr1, Slc22a4, Btg1, C3ORF58, Plxdc1, Fam117a, Ptprz1, Mybpc3, Dao, Pepd, Pogk, Lta, Cbln3, Bhlha9, Pkp3, Or51b6, Naa30, Arhgap31, Inpp5b, Hopx, Il2rb, Lnx2,
Kank2, Kcnk10, Plekhg6, Ahr, Pou5f1, Tmem145, Max, Tmem91, Gpr63, Boc, Tmem109, Fam107a, Itpripl2, Pla2g2f, Iglon5, Erc1, Slc25a18, ZNF717, Strn3, Asph, Card6, Slc9a5, Tor3a, Dusp5, Kit,
Ptprb, Sp7, Mpeg1, Grm4, Wscd2, Ablim1, Foxa2, Sphk2, Tex13a, Stap2, Git2, Ca4, Sox14, Rdh11, Pex10, KIAA0247, Mpp7, Slc4a4, Ubox5, Wnt3, Arap1, Fshr, Nobox, Apex2, Mnat1,
Tjp2, Catsper1, Cyth3, CCL3L3, Pycr1, C15ORF27, Fam107b, Psd2, Arhgap33, En2, Rfx4, Lgr6, Ptpn22, Serpinb9, Syne1, Rtel1, Dgkk, Asb2, Gprc5c, Cep295nl, Zbtb44, Srgap2, Ltbp2, Lhpp, Slc16a11,
Atxn7l1, Arhgap5, Isx, Rps6ka1, Dnajc3, Syvn1, Pitpnm1, Stk36, Kitl, Kcna10, Pde5a, Pax6, Strc, Slc20a2, Prex2, Ttll5, Acsbg1, Zfp82, Tnc, Galnt13, Acot2, Pim1, Ppp6r2, Slc9a3, Gng13,
Sdr9c7, Vim, Selenom, Fabp2, Cep72, Cbln1, Hey2, Hk2, Spry3, Slc35c1, Gabra6, Nbr1, Mesp2, Tmem154, Kcnt1, A2m, Astn2, Fem1c, Icmt, Ubn2, Gipc2, MORC2, Pxk, Dusp10, AMELY,
Hif3a, Clec16a, C1ORF21, Zfp488, Ankrd53, Zfp846, Cep76, Lcat, Trpc3, Timp4, Appl2, Pspc1, Exph5, Casq2, Snai1, Mmp25, Prag1, Smc1b, Tmem41a, Etv4, Nrtn, Pcdhgc3, Htr1b, Lrrc18, Creg1,
Chn2, Rundc3b, Rnf43, Ntn1, Tmem174, Dpf3, Phc2, Rhod, Sox6, Nat8b-ps, Spatc1, Dap, Ptprm, Metrn, Wiz, Or1n2, Krt84, Prpf38b, Tmem225, Hsd11b1, Gdf10, Tbx10, Zfp687, Specc1, Ptch1,
Grin2c, Zic2, Zbtb46, Arl11, Dgkd, Ptprr, Atp2a3, Crtam, Pelp1, Chd7, Zic1, Zfp219, Rasal3, Pcgf2, Lgr4, Vwa5b1, Triobp, Gpc6, Cadm3, Hipk2, St8sia2, Mpzl1, KIAA2026, C9ORF131, B3galnt2,
Rgl3, Cdc42ep4, Rab43, Nfia, Il16, Cercam, Them4, Fgf7, Lgi4, Piwil4, Cnksr3, Prdm16, Lrrc32, Rnf19b, Man2a2, Myod1, Lin7a, Lhx1, Gpr142, Opn3, Otog, Snai2, Celsr1, Tmem177, Unc13d,
Foxp4, Mmp24, Cd37, Pcp2, Odf2, Cd300a, Aff1, Dnm3, Foxh1, Als2, Cdh15, Zhx3, St3gal2, LOC100507656, Ceacam1, Adgrf2, Grid2, Foxp3, Kcnk1, Coro2b, Nfatc4, Hbegf, Bdkrb1, Zfp36l1, C1ORF233,
Patl1, Kcnc1, Stk17b, Cherp, Mtus1, Marchf4, Reln, Klk4, Pla2g2e, Gpr33, Smarcd2, Unk, Col18a1, Neurod1, A4gnt, Ski, B3gnt5, Paqr6, Dzip3, Pax3, Plag1, Gja5, Snrk, Tcof1, Slc1a6,
Hepacam

Down-regulated or lower (300):
Abcd1, Actr10, Agpat4, Ak5, Akap11, Akt1, Alg5, Amfr, Amotl1, Anapc5, Ankrd10, Ankrd11, Ap1s1, Ap2m1, Apc, Arf5, Arhgap27, Arhgef1, Atp13a2, Atp6ap1, Atp6v1h, Atp8b2, Atxn10, Atxn7l3, Aurkaip1,
Begain, Bhlhb9, Bin1, Bmpr2, Brd8, Btrc, Cab39, Cacna1b, Cacna1h, Cacna2d1, Cacnb3, Capn7, Ccdc124, Cct5, Cct7, Cd200, Cdc50a, Cdk9, Cer1, Chd5, Chrna2, Chst1, Cmas, Col16a1, Cops6,
Cox19, Cox4i1, Cox7a2l, Cpne6, Cpsf2, Creg2, Crtac1, Csmd3, Csnk1e, Cspg5, Cstf2, Dbn1, Dbnl, Ddhd1, Dedd, Cit, Dhx9, Dnajc13, Dpf1, Dpysl2, Drc3, Dusp7, Dynll1, Dynlrb1, Eif2b5,
Eif3d, Eipr1, Elavl2, Elp3, Eml2, Enah, Enpp5, Erh, Erlin1, Etnk1, Evl, Exosc5, Fam171b, Fam50a, Fbxo25, Fbxw2, Fdps, Flii, Flot2, Frat1, Fscn1, Fto, Gabarapl1, Gabra3, Gabrb3,
Gabrg3, Galntl6, Gan, Gnb2, Gng7, Gpr17, Grin3a, Gtpbp4, H2az1, Hacd2, Hdac3, Hdgfl2, Hectd2, Hirip3, Hk1, HMP19, Hprt1, Hsd17b11, Hsph1, Ica1l, Ids, Ints10, Ipo4, Ipo9, Jam3,
Jpt1, Kdm4b, Kdm5a, Keap1, Kidins220, Kif1a, Kifc2, Klhdc8a, L1cam, Lbx1, Lingo1, Lrp3, Lrrc7, Lta4h, Map6d1, Mapk11, Mapk8ip3, Marcksl1, Matk, Mest, Mmachc, Mospd3, Pfn2, Msl1, Mtch1,
Mycbp2, Necab2, Nfrkb, Nicn1, Nipal3, Nol3, Nol6, Nop56, Nrsn1, Nsfl1c, Ntpcr, Nxf1, Oaz1, Olfm2, Oscp1, Paip2, Pam, Pcsk1n, Pcyox1, Pdlim7, Pfdn5, Pgap4, Pgrmc1, Phf12, Phka2,
Pi4ka, Pik3c3, Pink1, Pja1, Pld3, Plekhb2, Ppia, Ppp1r1a, Prkacb, Prkar1a, Prkar1b, Prmt1, Psma7, Psmd1, Ptp4a3, Ptprn, Rab27b, Rab2a, Rab3c, Ralyl, Ran, Rap1gds1, Rars1, Rasa1, Rcc2,
Rcn2, Reep5, Rgs4, Rhob, Snurf, Rnpep, Rpl10, Rpl15, Rpl23, Rpl27a, Rpl5, Rpl6, Rpl7a, Rpl8, Rps11, Rps16, Rps23, Rps28, Rps6, Rps8, Rsad1, Rtn3, Rufy2, S100pbp, Sart3,
Scoc, Sec61a2, Sez6l2, Sgsm1, Shc3, Shoc2, Slc22a17, Slc25a11, Slc25a12, Slc7a4, Smurf1, Snapc1, Snca, Sntg1, Sod1, Spin1, Srek1, Srp72, Ssr2, St8sia3, Stard4, Stau2, Stip1, Stmn1, Stx16,
Stx7, Sub1, Sumo1, Swi5, Syngr3, Tbc1d14, Tcaf1, Tcea2, Tceal6, Tceal9, Tcf25, Tctn3, Tdrd7, Tfcp2, Thap4, Tmem179, Tmem59, Tmod2, Tor1aip2, Tpd52l2, Tppp, Trerf1, Trim2, Trim63, Trmt1,
Tro, Trp53bp1, Tsc22d1, Tsen34, Tsn, Ttc14, Ttll1, Tubb2a, Txndc5, Ube2o, Ube3a, Uchl1, Uqcrc1, Usp11, Vcp, Vgf, Vps35, Vstm2b, Wdr35, Wdr47, Wdr6, Ylpm1, Zbtb1, Zfp365, Zwint
